# gastric inhibitory peptide receptor activity

Organism: Canis lupus familiaris
Source: Gene Ontology annotations
Aspect: molecular function
Evidence codes: IBA biological aspect of ancestor; IEA electronic annotation

Combining with gastric inhibitory peptide (GIP) and transmitting the signal across the membrane to activate an associated G-protein.

Genes annotated directly (1):
- GIPR (gastric inhibitory polypeptide receptor): enables, IEA; IBA

Identifier: GO:0016519
Synonyms: GIP receptor activity; glucose-dependent insulinotropic polypeptide receptor activity
Parent terms: is a G protein-coupled receptor activity
